Transcription factor: IRX3 (iroquois homeobox 3)
Species: Homo sapiens
Database: TFLink, small- and large-scale evidence

Targets (47):
AMBRA1, ARSK, ATP13A4, BRIX1, C19orf44, CALR3, CATSPERG, CDC25C, CDC26, CIC, CLDN7, CLK4, COPS7A, CTDSPL2, DCPH1, ECE1, EIF4G2, ELMOD3, FAM133B, FAM53C, FEM1B, GLOD4, HEXIM1, HIGD2A, HMGB1,
HSPA9, LASP1, LIN52, MPDU1, MRM3, NOP16, NSUN4, PRPF4, PSMA5, RAD1, RETSAT, RMND1, RPS13, SEMA4B, SKIC3, SP8, SRSF10, TNFSF9, TOMM40, UBC, UQCC1, USPL1
